GO term: regulation of cell communication by electrical coupling
Species: Canis lupus familiaris
Database: Gene Ontology annotations
Description: Any process that modulates the frequency, rate or extent of cell communication via electrical coupling. Cell communication via electrical coupling is the process that mediates signaling interactions between one cell and another cell by transfer of current between their adjacent cytoplasms via intercellular protein channels.
Identifier: GO:0010649
Parent terms: is a regulation of cell communication
Regulates: regulates cell communication by electrical coupling
Child terms with annotated genes: positive regulation of cell communication by electrical coupling (1); regulation of cell communication by electrical coupling involved in cardiac conduction (4)
Aspect: biological process
Evidence codes: IEA electronic annotation

Genes annotated directly (1):
- CASQ2 (calsequestrin 2): involved in, IEA

Further genes annotated to more specific terms (4):
TRDN, SRI, HRC, CAV1
